# dihydroorotase activity

Organism: Xenopus tropicalis
Source: Gene Ontology annotations
Aspect: molecular function
Evidence codes: IBA biological aspect of ancestor; IEA electronic annotation

Catalysis of the reaction: (S)-dihydroorotate + H2O = N-carbamoyl-L-aspartate + H+.

Genes annotated directly (1):
- cad (carbamoyl-phosphate synthetase 2, aspartate transcarbamylase, and dihydroorotase): enables, IEA; IBA

Identifier: GO:0004151
Parent terms: is a hydrolase activity, acting on carbon-nitrogen (but not peptide) bonds, in cyclic amides
